# phospholipid:diacylglycerol acyltransferase activity

Organism: Sus scrofa
Source: Gene Ontology annotations
Aspect: molecular function
Evidence codes: IEA electronic annotation

Catalysis of the reaction: a glycerophospholipid + a 1,2-diacyl-sn-glycerol = a monoacylglycerophospholipid + a triacyl-sn-glycerol.

Genes annotated directly (1):
- TMEM68 (transmembrane protein 68): enables, IEA

Identifier: GO:0046027
Parent terms: is a acyltransferase activity, transferring groups other than amino-acyl groups
